small intestine
Homo sapiens, Harmonizome dataset GTEx Tissue Gene Expression Profiles

The part of the intestine that lies between the stomach and colon, consists of duodenum, jejunum, and ileum, secretes digestive enzymes, and is the chief site of the absorption of digested nutrients. The proximal portion of the intestine. (BRENDA Tissue and Enzyme Source Ontology, BTO_0000651)

Set type: tissue
Association: gene-tissue associations by differential expression of gene across tissues
Measurement: gene expression by RNA-seq

High expression (1937):
ALPI SI DEFA6 DEFA5 MEP1AP3 NAALADL1 LCT CCL25 CPO CEACAM18 ASAH2 DGAT1 TMPRSS15 C17orf78 MS4A10 RBP2 SLC10A2 DNASE1 MYRFL TM4SF20 GIP MEP1B CCR9 S100G MLN
MALRD1 CLDN15 APOA4 TMEM253 CCL19 MUC17 FABP6 SLC7A9 CLYBL-AS2 PLCB3 MADCAM1 FABP2 CEACAM20 SLC5A9 OAT SLC17A8 ACE HSD3B1 SLC36A1 ACE2 SSUH2 CDHR2 SPINK4 MEP1A FGF19
GALR2 OXNAD1 APOBEC1 SLC6A19 ITLN2 REG4 MYO1A SULT1C3 LCORL H2AC12 POLRMTP1 SLC28A2 P2RY4 CDHR5 NBPF7P MS4A18 SLC2A7 RNVU1-14 ZACN MIR636 TM6SF2 SLC23A1 UGT1A5 NLRP6 SLC39A4
LRRC66 GAGE2A TREH SNORA17B RNY4P7 RPS4XP8 CES2 SLC2A5 PLB1 C11orf86 DUSP21 SULT1A4 UTS2B SLX1B-SULT1A4 SNORD105 SLC52A1 ARR3 ZZEF1 KRT18P63 BNIP5 PHB1P3 LINC00479 NPM1P32 TMIGD1 GSTM4
ADGRG7 SNORA68 KYNUP3 RPL15P4 IGHV3-30-2 PSMD10P1 GPR82 IGHV3-29 DDX52 HTR4 NEUROG3 GUCA2A SLX1A ZDHHC4P1 RGS13 GAGE12I GNAT3 LINC00955 ANXA13 CASP16P ENPEP FAM151A HSPB1P2 IGHVII-28-1 HTR1D
BTNL3 CACNA1F TMEM150B DPEP1 MGAT4A CCL21 ITGAE NOS2 MUC3A FAM177B NOXO1 DGAT2L7P XPNPEP2 GPR31 ASAH2B SOAT2 MIR3176 GSDMB ACSL5 SLC35G1 OR8G3 MIR215 SLC13A2 SNORD11 ESPNL
KIAA2013 KRT8P8 HNF4G IL17REL RNVU1-19 LINC00402 RNA5SP507 SLC51B GNA11 ADAMDEC1 MRPS18CP4 ERICH4 RNA5SP78 ZFYVE9P2 SEPTIN1 FCRL4 BTNL8 CTLA4 ALDH18A1 CARD10 MTTP RNA5SP146 PRORY DDX12P MEP1AP4
MIR194-2 LINC00974 MIR548AA1 SLC15A1 BAIAP2L2 TONSL DMBT1 HKDC1 PAX4 MUC13 OR52B2 SLC20A1P1 MYO7B LINC00944 GBP3 TLDC2 TBX10 TEP1 SLC46A3 VIL1 SLC23A3 GUCY2C TAS2R38 NBPF6 ANKRD40CL
MOGAT3 TCP10L3 CHRM3-AS2 MMEL1 C1QTNF12 CHST5 TRAV3 SULT1A2 DDX11L8 NBPF4 RBMY2TP MIR3615 CCL17 ENTPD4 RNA5SP69 OSTCP4 SNORA75 RPL21P40 ZNF600 LINC00892 MIR576 IRGM MIR192 ANO9 PLCXD2-AS1
ABCC13 DHRS11 SMPD3 MROH3P RPS3AP46 GPR35 EPS8L3 OR5B21 LINC02603 GVINP1 VPREB3 RNU2-6P TUBAL3 TMEM236 GAGE2C DYRK2 CLCA1 VRTN CDRT15P1 SIGLEC6 SLC5A1 RBM22P5 BCORP1 CASP5 DENND1B
ELK2AP CRACD ICMT-DT KRT8P34 MGAM NRBF2P2 TRAV8-3 FOXP3 GALNT8 ZNF80 RALGPS2 SNN SCARNA1 SNORA5C RPS29P12 DGKQ HTR3E CRIPTOP6 IGLVI-63 XKR9 GUCA2B FCRL2 GTSCR1 ZNF107 DQX1
SCML4 MUC2 CDK11A LINC00943 MGAT5 NPM1P33 ANPEP PHGR1 SMIM24 GBA2 IGHVII-33-1 RNA5SP434 BICDL3P BIRC3 ADCK5 IL2 RNU6-53P POLR2LP1 ATP5MC2P3 WDR64 PTP4A2P1 RPL4P1 TNFSF11 RPL7P51 PLCXD2
HAPLN4 SLC25A53 RPL31P11 IGHVII-30-1 HHLA2 BCL2L15 TRIM40 KNTC1 KRT12 SH2D7 ATOH1 RPL36AP15 GPR174 TRAV11 IGLV3-13 BLK PRAP1 HAND1 PDSS1 CDCA3 ISX CD40LG UGT2B17 RPL21P8 PPP1R14D
FCRL1 MAB21L2 PLS1 LINC00221 NCR2 LINC00426 CASK-AS1 GPR171 CDRT15 CDH17 C1orf220 VN1R84P SDHCP3 DHDH TMEM92 HECTD3 DEFB131A KDM5D RPS4XP7 LINC00114 TBC1D27P MISP REG3A RETNLB AOC1
TRBV23-1 NUTM1 HLA-DPA2 IL21 TIFAB TPM3P8 SLC6A20 PLA2G2D GBA3 LINC00926 RPL7L1P11 YWHAQP5 PRELID2 HNRNPA1P17 TLX2 CLRN3 BRD7P6 PRDM15 ICOS IL2RA MIGA2 IGHV2-10 UGT1A10 SNORA70E SLC13A1
KRT20 IL9RP3 MIR106B TDP2 AMN BMF TRAV4 UGT2B29P PHB1P8 H2BC3 NTS ASH2LP1 NONOP2 SIRPG CXCR5 CDX1 GSKIP RTCB MS4A8 URAD TRAV10 SLC25A15P3 HNRNPA1P70 TIGD3 NUDT16
BANK1 CD1D MAP3K14-AS1 CD19 EEF1A1P14 RPSAP9 NHEJ1 MRPS18AP1 PYY MGAT4B MIR378I CDX2 ANKS4B MOGAT2 PRAMENP OTC PCSK7 IGHV7-27 FCRL3 RNVU1-2 TRPM5 CTNNA1P1 LINC00544 PCK2 ZDHHC20P1
NHERF4 ANTXRLP1 HOXB-AS4 IL26 KLHL6 ZNF831 PLA2G12B ANKRD49 C12orf42 PARP15 ITPK1-AS1 LINC01555 PLAAT2 TRAV34 UGT2A3 TNIP2 CDKN2B-AS1 TRAV18 TTC24 XPNPEP1 LGALS4 SH2D6 CYP3A4 CA13 ASIC5
LINC00649 PLA2G2E CHMP7 TRAV35 DGKA RPS26 CALML4 SLC5A12 GGT8P CCL24 GPA33 B3GALT5 ZG16 IGLV1-62 TKFC SLC5A11 EML4 RXFP4 APOB NIBAN3 CREB3L3 SLC51A IGSF23 ABCG8 PEPD
SLC6A4 ABHD17AP5 GAGE12J APOA1 REG1A REG1B PRSS3P1 APOC3 ABCG5 GCG CPS1 CLPS TRAV2 PNLIPRP2 GPHRB HSD3B2 LCE2A CSF2 PRSS3P2 NXPE1 ZNF488 FLVCR1 SLC26A3 CD1C TCF7
C8G PPP1CC DNHD1 RPL10L DDTL UBA7 CHP2 CASP6 PCNX3 CASK GAPDHP32 NOX1 HSD3BP2 TCF3 PEX26 PHLPP2 CLCN1 ACE3P TP53I3 UBE2V2P3 SLC6A18 CD72 ZNHIT1P1 PLS1-AS1 BCO1
LRRC75A RNF44 CARMIL2 CBR1 ELK2BP SMLR1 IGHVIII-13-1 CYP2D6 AKR7L TSPAN11 ONECUT3 PRPF38B CD3D CDK11B EPHB2 CASP7 SOCS5P4 DDX3Y IL7R NLRC3 ABCD1P5 SIGLEC5 GP1BA H1-5 UBASH3A
TMC6 MIR4999 TM4SF5 ZBTB8OSP1 RPS15AP24 TRBV1 DDX39A NR1I2 TBCC CD6 PDX1 SP140L SLC10A5P1 IL24 IGHV7-34-1 PDE9A AHCYP1 TOR3A LALBA ENPP7 BRME1 FOXH1 HLA-DOB FGF5 TCP10L2
ETHE1 GTSF1L TSPAN8 SLX1A-SULT1A3 PSMA2P2 P2RX5 IL17F ZC3H12D MIR3944 IGHV3-37 ZFP3 BEST4 WNT1 C11orf24 REG1CP RNPEP HNRNPA1P26 MAP3K14 MUC8 EFNA2 CALHM6 RPL34P17 PARP12 TRAV8-6 RPL17P44
IGHA2 ALG9-IT1 DNAH1 RPL9P33 CHAT TRBV30 OLFM4 ADTRP CD3G C9orf40 TAS1R3 RPS2P6 TRAV26-1 TRAV13-2 IL7 C5orf52 TERT MCM7 CNR2 MRPL42P2 SNX18P23 LINC01599 DOLPP1 CXCR6 TRBV21-1
OR8A1 OTOP2 USH1C LINC00381 FABP5P12 AANAT TXLNGY TNFRSF13C LINC00494 CD2 AQP12B TRIM15 SNORD125 ITK SERPINA7 LRRC19 MIR643 SLX1B PLAGL2 NBPF5P ATP1A1 SLC3A1 GGN GUCY2GP IGHV3-36
TEPSIN H4C7 SOWAHD SNORD60 RPL5P21 AQP12A SLC18A1 TIGIT MIR559 FHIP1B CXCL13 SLC37A1 CAPN15 MIR624 TXK CD163L1 CYP2S1 ENTPD8 TRAV9-2 KBTBD8 PNLIPRP1 SERPINA9 MIR4688 COX6B1P5 TRBV7-8
HEPH TRBV7-3 PRPH LINC00562 NFATC2IP NPC1L1 RBMY2GP TRIM14 CYP2C19 GRAP AKR1D1P1 GMFBP1 USF1P1 SLC1A1 RN7SKP9 GNG13 SNORD3B-2 IRF8 PRADC1P1 IGLJ3 GLYCTK OR51G2 NT5C CLEC2D RPL7P50
IGHV5-78 BEST2 DAB1 RNA5SP260 CARMIL1 OMP DCAF15 HSPA8P3 SPATA32 TRAV16 MRRFP1 MIR590 OR7E10P CORO2A UBD OR10G2 SNRPA1 ZBTB6 DDC FBXL6 CA7 TRAV8-4 CCR6 VPREB1 TRAV38-1
CXCR3 OR52W1 IGKV1OR10-1 SHISAL2A TRBV9 PRKG2 TDO2 OR7E85P LINC00265-3P ACTMAP TRAT1 MS4A1 MMP1 GLYCTK-AS1 ADAMTS14 TRAV36DV7 VPS13A DPP4 CD209 ZNF215 KLHL36 FAM30A TERC SIGLEC12 TMC8
HEPACAM2 LCOR H4C1 SLC35D2 H3P26 MYL5 SLC25A34 PLGRKT TRBV19 GDA HOXB9 AICDA ZNF101 SNORD1B IFNA21 FSAF1 SLAMF6P1 RPS4Y2 ERAP2 RASA4CP TTC13 RASGRP2 ACTL11P RPS3AP30 HNRNPA1P21
HAUS8 TRAV20 CYP4F12 BCL2L14 MIR1539 RPL9P5 OR4S1 LRRC28 PEBP1P2 PPP1R2P4 CYP4F2 PLEKHJ1 CD70 THEMIS HLA-K UGT1A1 POLG RNU6-9 RNY4P25 NFATC2 TRAV23DV6 DOT1L TNFRSF13B CTC1 RNA5SP284
TRBV27 CIITA TMEM106C ATP1A1-AS1 LGALS2 DDX39B CD79A RUBCNL NAPSB INS CD27 PHOX2B TRAPPC10 HSD17B11 IGKV2OR2-2 IGHVIII-11-1 TRAV22 RNVU1-20 NTSR1 TRAV13-1 IGHV1OR15-1 PDZK1P1 MIR4526 KDM8 USP17L13
ABCB1 TM4SF4 KDM4C CCR5 CNOT11 TRAV25 TRAV8-2 FCMR ZC3H3 MIR608 SPAM1 GREM2 CD5 NKX2-3 IGHV3-33-2 IKZF3 TRPM6 TRBV6-1 IGKV2D-18 FANCA TRBV4-2 TBC1D3F NUDT19P4 THRAP3P1 TMEM156
CR2 MIR155HG SLC27A4 HLA-H MUSK AQP10 SPATA31E1 RNA5SP379 SPPL2B IGLC5 PTPRH PPIAP21 NEMP1 TMEM74B POLR2CP1 TTC4P1 TRBV6-6 FCRLA XKR6 KRT8P10 RPL31P58 IMPG2 MITD1 WASHC2A BPNT1
MIR548AR IL22 ANKRD44-IT1 VCPKMT ATP13A1 IGHV3-32 FYRD1 ABHD3 CARD11 GABRR2 TRAV8-1 TRBV6-5 TRAV29DV5 SACK1D C6orf136 TRBC2 MTRF1 CTRC RN7SL8P ZNF92 SHBG GFI1 P2RY10 RARS1 TRBV5-1
SULT1A3 MDS2 PTGDR2 VILL CEACAMP3 ZCCHC10 CD28 CEPT1 TRAV41 AMBN TBC1D22A GRAPL NAT2 TRBV5-6 IGHV1-67 TRAV27 TRAC APC ALDH16A1 GPR18 CSAG1 CLEC10A ESCO2 SOWAHA IL4I1
LUZP1 FCGBP HMGB3P11 PYCARD-AS1 CYP2C9 SLC2A2 CD3E NEFLP1 BTNL2 NFE2L3 SIT1 MIR5090 TRBV5-5 ANXA2R NIPA1 TPSG1 MAOA NOTO NPAP1P4 CICP11 ZBTB32 ERAP1 NSUN5 RNA5SP240 TRPA1
C8orf17 IGLV2-33 ARHGAP11B SCARNA9 RASAL3 NUP210 CASP1 TRAV1-1 CASP10 INSC VAMP1 CENPK PRR15 RPSAP4 CPSF1 IGKV2D-23 NAGS MRGPRX4 FANCD2 HPGDS TRAV12-1 CXCR4 RHOH TAP2 PPIAL4C
LINC00243 NPIPB5 LINC00682 RBMY1A3P RANP3 GLULP4 SNORD119 IGHM PDZK1 PRXL2B PGGHG UGT1A4 PIRT NAPRT SLC67A1 VHL RRM2 LAX1 GPR153 MIR5193 ADAM28 TRBV20-1 DCK PGPEP1 SLAMF1
SOD1P3 RPL18AP7 SLC25A3P2 TRBV11-2 LCK C17orf67 RNU5B-2P HPS1 SRSF7 C20orf202 ZP2 FER1L6-AS1 SNORD111 ADGRG5 TRBV2 BRI3BP TRAV12-2 CCR12P ACY3 IDO1 SFI1 CCL22 TRBV28 CHRM4 CCL15
CTRB2 AUP1 CPA1 TRAV12-3 PAX5 SP140 R3HDML QRSL1 RBP3 NAGPA CTRB1 FGD2 PATL2 SLFN14 COXFA4L3 TMIGD2 CIMAP1C ZAP70 GMDS SPOP PHF5AP1 IGKV2D-36 USF1 A1CF TMEM82
DDX18P5 CD200R1 PLD4 TRAF3IP3 CAMK4 FAM32BP HSF5 BMP6P1 CLDN2 USP8P1 GFER CD8B YBX1P4 TMEM273 TRAV17 TINAG IGLV10-54 CCNQP3 TIAM2 ZNF775 CLECL1 LTB TRBV3-1 FTH1P22 TRBV11-1
PSMD6-AS2 TRBV4-1 RPL12P33 ACSF3 TRAF3 SNORA5A CIRBP-AS1 EXOC3L4 KRT8P33 TSEN54 OR7A17 PDCD1 TP53I13 ITGB7 IFNA20P RNA5SP440 AIM2 ETV7 CBLN2 MARCHF1 CD96 ST14 MMP12 BFSP2 B3GNT6
CCR4 TRAV6 TNFRSF11A MIR1272 SLC60A2 MICOS10P2 TRGV2 LY9 ABHD17AP6 HCFC2P1 TRBV7-6 LCN8 EPSTI1 TTC31 KRT8P37 TFF3 FGF4 OR1J4 MAP4K1 LINC00861 FTOP1 TRAV5 STARD4 TRAV26-2 FER1L6
KRT8P3 MIR769 MTND5P25 TRAV21 MTMR11 ZSCAN16 HLA-DMB CCDC68 OR3A4P HEATR9 NT5CP1 DHFR PLCB2-AS1 KRT18P58 CCR8 AP5Z1 IGHV3-52 GPR55 TSPOAP1-AS1 CASC16 PIP4P1 GSDMD IL23A TRIM36-IT1 ALDOB
WRAP73 GCNT3 IGHV1-14 MIR3177 CCR7 MOXD2P LIG1 IGLV3-24 TRABD PTPRCAP TNFRSF4 MTND4P20 AMDHD2 NXF3 IL9R ZBTB7B CDCA7 REG3G ANKRD18DP GSTK1 POU2AF1 KLRB1 MS4A4E SNORA77 KHK
IGKV2-24 IGHV3-53 PARP4P2 TMEM131 SEPSECS ORC1 TRBV6-8 CBX3P1 ACTBP9 GPR119 CELA3A ASCL2 FAM3C NRARP RNA5SP464 TLR10 APOBEC3D DDX11L1 IRX1P1 SEMA6D TBC1D3P2 CASP3 STK17A SIPA1L3 RSL24D1P3
TRAV14DV4 RPS20P1 TRBV5-3 TBC1D10C OR7E84P CYP2B6 MIXL1 LINC00324 KRT8P32 ADAM19 FAHD2P1 PPP1R2C SNORA10 OR13A1 NDOR1 LASP1 DEPDC1B STIL OFD1P10Y IGLV8-61 SEMA4G GPHRA PYHIN1 PCSK5 RPS20P35
SCIN FCRL5 PLUT IGKV2OR22-4 IGLV3-12 PTPN7 SYNRG HMCN2 CD101 CCL8 TAC3 OR5B2 CD180 SGO1-AS1 CRYBA1 VIP SUCLA2 BAK1 CERKL IGLV11-55 IGLV4-69 PBDC1 PLK1 INPP5D SAMD7
PBX4 IFNG-AS1 BTLA NPY4R SLAMF6 GZMK TFF1 IRF3 PAIP1P1 OR2I1 ATAD5 PHYKPL PAGE2 HNRNPA1P34 ARL2BPP10 UGT2B15 DDX11 IGLC6 SLC17A4 TRAF5 KLRC4-KLRK1 FADS6 PLA2G2C DENND1C IGLV1-50
TRBV5-4 WDFY4 SLC39A5 OTOP3 OR10K1 ARRDC5 EPHA10 NPY6RP POU2F2 IGLV7-46 ZNF830 RPL32P33 TFEC HNF4A MIR3916 TMC5 SLC12A3 MTND5P5 SPDYE4 G6PC1 CCL18 IGLV5-45 RCSD1 CHN2 CLEC17A
SRP72P2 IQGAP3 ZNF700 TRPC7-AS1 RPL21P108 IL10RA PTPN22 REP15 TRAV1-2 CXorf65 NPM1P25 ABCC2 YBX2 OR3A2 MIR147B IGKV6-21 CASP8 TMEM176B FDCSP TCL1A IKZF1 PCED1B-AS1 RFC4 PRDM7 ARHGEF1
DNAJC5B ACOT12 RNU5D-1 ACAP1 MIR939 REEP6 SLC6A7 ST6GALNAC1 TRGV3 TRBV24-1 SPDYE2 NCR3 CERK IGLV4-60 ARHGAP9 CELP LINC00528 TP53INP1 CD37 IGHV3-73 IL12RB1 PKLR GAPT FCER2 TMSB4XP3
DIP2A-IT1 SLC28A1 MUC12 CDH9 LIMD2 ANAPC1P1 AGXT2 BPIFA4P LTA CYBC1 GZMM CORO1A PIK3CD SDHAF2 TIMELESS TIPE1 IL2RG GGA3 CPA2 PRY NCF1B IMPA1P1 NCF1C CD79B SNRPGP12
HMGN2P10 IGKV7-3 ANKRD36BP2 XXYLT1-AS2 SNORD71 ARHGAP45 TERLR1 WNT10B MIR600HG MIR645 MIR3680-1 TNFRSF14 HCG4P11 FABP1 PAGE2B TNFRSF17 CCDC88B ITPKB-AS1 RBM15 SCIMP IYD GTSF1 SLC30A4 DENND2D GOLIM4
QRICH1 TRGV4 MNX1 DNAJA1P5 ATP2A3 ALKBH4 GRK6 PGAM4P1 DRAM2 TLR6 H2AC10P IHH H4C6 MEI1 PUS1 ARHGAP4 BTN3A1 NXPE2 TRAV38-2DV8 DPEP3 PAQR8 TNFSF8 IGHV3-22 KRTAP4-1 C1orf115
CD48 IGHJ5 POLD1 SASH3 TRABD2A TACC3 H2AC14 TAAR3P IGHJ4 RAET1K LINC00570 IGHV3-71 CSK CD8A GRK2 UNC93B7 IGHV3-72 SNORD86 SNORD14A ZFYVE27 OIT3 PPIAL4G BUB3 RPL21P134 SNORA2B
RPEP1 AP1B1P1 SLC5A2 HMGN2P31 MIR142 C16orf54 GLOD5 SNRPGP5 LILRA4 RDM1 IL15 C11orf42 MRPL22P1 IGKJ4 APOM TAGAP NSD2 CNDP2 TOP3B B4GALT4 USP30-AS1 TRBV29-1 PSMB10 SNORD9 RPL12P29
TRBV25-1 SEC16B YAP1P1 PPIAL4D NLRP7 PRSS1 CUBNP1 TRMT2B CRYL1 UGT1A8 IGLJ1 GCNT4 DNA2 CD7 OR7E117P RAC2 CD247 PPP6R1 DENND4B IGFLR1 SCLY OR10T2 STAP1 TMEM89 IGLC1
AK4P3 IGLL5 KLC4 NCF1 CCDC88C PTPN2P1 HNRNPA1P9 NR1H4 TLR7 PDXP PCF11 GLP2R TCF19 RPS24P17 IGLV1-41 RFX5 HLA-F ITGB2-AS1 OR52U1P CD2AP GLTPD2 PIK3R6 PSME2P2 FCGR2B SCT
ADGRE4P SPACA3 IGKV1D-13 IGHJ1 RPS27P15 SNX20 CEND1P1 RIGI HOXB7 MIR4258 DUS2 CER1 RPS20P32 CAPN13 GML NR6A1 XRCC2 TRGV5P PRR13 IGHV3-7 CDC42SE2 SMAP2 RNF186 MIR623 PSMB9
ADH6 ARB2BP CAPN5 RNU6-83P CSN2 HSD11B2 PKD1L3 TMEM176A TRBV6-9 LRR1 NLRC5 SH2D2A CSNK1G2-AS1 LINGO3 CCL5 ANXA4 LY86 SDCBP2 JCHAIN SELENOP MIA2 ABHD17AP4 PAGE5 PTGR1 CRISP1
FAM209A MSL3 EXO5 BEND4 ZGRF1 IGKV2D-24 RPS3AP2 RPL12P18 MCM5 CYP2C18 RNF34 SNORA80B RPL9P28 ABCA4 DEPDC5 MVP DAP3P2 PRELID3B ATP10B SIPA1 MCM8 NADSYN1 ATP5PFP1 FBXL19-AS1 PGBD2
EPB41 IGKV2-4 CUZD1 LEAP2 KRT8P46 RNF126 PEBP1P3 SGO1 SEL1L3 CDKN3 AKR1C4 RAD51AP1 LPXN HAGHL SLC37A4 TRGJ2 DEPDC7 HNRNPA1P2 EBI3 KNL1 IGLV4-3 LINC02113 ENGASE DDX11L2 MTFR2
TRAV24 TRAPPC14 TMEM220-AS1 KRI1 PAOX ZNF589 HAGLR UCN3 RNVU1-15 IGLV2-14 GPR15 VSIG10 CFAP144P1 PTPN6 YBX1P5 OR4E2 CELSR3 RNF43 SMPDL3A CEACAM21 ULK3 IGLV3-17 ZBTB20-AS1 HTR5A VAV1
OSBPL7 PTPN18 LRRC31 RHBDF2 GPR132 PARVG IGLC3 IL2RB ITPKB-IT1 DNMT1 IGLV7-43 UQCR11 GRIA4 TRBV10-2 ICAM3 ITGAL DNAJC19P6 CD52 HSH2D RAVER1 WAS PPP1R2P1 GPSM3 ZPBP2 BTN3A2
SDHDP2 GRAP2 RPL7AP14 KRT8P45 GMIP CDY4P RUNX3 MAS1LP1 FLVCR1-DT LMNB1 GAK STMN1P1 TRBV29OR9-2 SLC4A7 AGMO ATP5MGP4 RPS20P2 IGHV3-20 ZBED4 STAG3 PIF1 DOCK2 CC2D1A GPHB5 IL22RA1
AP1B1 PIK3CD-AS1 SEPTIN9 TMEM238L KCNA3 IGHJ3 PIM2 NOL4L UGT1A13P CDC42EP5 PTBP1P LINC00954 IGHV3-16 TPH1 MARVELD3 VDR PDZD7 BORA PTCD2P2 SLFN12L LRRC37A9P TMEM229A GNAI2P1 EPCAM MIR4312
IFNL1 SPACA4 KCNE3 TMCO2 TNFAIP8 LSM7 ABI3 FASTKD1 RNASE6 TESPA1 HES6 CUBN LTK FASLG IGKJ5 CELA3B CYCSP33 MRM1 KRT8P2 RGS19 RIPK3 PSMB8 TRGV1 CACNA2D4 TAPBPL
NPIPB3 ARHGAP30 SP110 XDH TNIK RAB41 TRAV19 TGOLN2 FGD3 DERA CRACR2A ZGPAT C2CD2L IGHV3OR16-8 GABRA2 BTN1A1 SLC2A6 OR1D5 HMGN2P24 FCAMR TROAP LINC00852 SASS6 FUNDC2P4 CYTIP
NHSL1 NKX6-3 EMBP1 SPDYE6 GGT1 RPS26P35 DPEP2 TRDV3 TRIM31 RPSAP55 LCE1A TREML2 PIK3CG NOBOX S1PR4 ZBP1 TTC9B HEATR3 IGHV4-61 SDHAF1 PCYT2 FBRSL1 CD53 DEFB122 NSUN5P1
RALGPS1 ANO7 ARHGAP25 VNN1 CSN3 OR4C10P IGLV2-5 CCR2 TRGV5 IGLV7-35 CDC27P2 BTK SPDYE1 ZNF688 TNFSF15 MRGBP OR11J2P TRBV10-1 IGLV1-51 TBC1D3H JAK3 MIR135A1 OR3A1 LINC02860 SYCN
CCL11 MIR5196 HNF1A PPP1R26P3 GPR183 LAT LYL1 FAF2P1 IGKV2-28 IGHV3-74 MFSD8 FEV SYK MIR570 NCF4 DHX16 NDC1 SLC7A7 ANGPTL6 DEF6 CCDC142 LINC00501 SLC35A3 CYBA KRT8
AQP11 DDX23 MIR3150B UNC93B8 IGKV3D-15 HEBP1 FMO7P KLRF2 SYNGR3 RHOXF2B CISD3 SBF1 KCNH6 BMP10 PBLD HSD3BP1 TRIM21 SH2D1A CDC25C MTCO2P1 LILRB1 SLC34A3 MAP4K2 IGLV8OR8-1 TMEM139
POTEH IGHJ2 TNFRSF9 RIMBP3 HOXB5 KRT72 RPS3AP40 UNC93B1 ARL14 LACC1 BAX CD300LD-AS1 PFKFB4 ME2 CCDC18 KRTAP27-1 HCP5 SYCP3 HPDL IGKV4-1 SNORD45B NLRP9 SULT2A1 SLC52A3 IGHV2-5
MIR4635 GCNT1 IL22RA2 KPLCE NMI EEIG1 RBM4 LINC00427 S100Z PSMC1P12 P2RY14 MEF2B TTC38 TSSK4 AIRE MMP21 KIF20B SLC66A1 MIR4793 ZNF124 NFKBIE TMEM45B ERMN C20orf173 IGHA1
IGKJ3 C1orf174 CYTH1 LINC01619 SLC67A1-AS KCNK5 IGHV4-28 LINC02871 TOPBP1 PSTPIP1 CD69 PNMA6B

Low expression (569):
AWAT2, PSMB3P2, BANF2, OR6B3, TMEM97P1, MARK2P6, UBE2CP3, FSCB, RPL32P26, BARHL2, OR1B1, GAPDHP59, MAGEA4, GALNTL5, GOLGA6L2, SLC25A6P5, SPP2, DEFB108B, ZSCAN5C, CT83, RAB1C, TMCO5B, GSTM5P1, DMRT1, SRGAP3-AS4,
CGA, SIX6, CFAP95, LINC00871, PTP4A1P1, RNU4-1, CFAP47, ACTBL2, POTEKP, TRIM42, PASD1, DUSP8P2, MIR2117, SCARNA15, NCBP2L, LINC02902, NR2E1, HTR2C, CHIA, GOLGA8DP, FANCD2OS, CTAG2, KCNU1, IL6STP1, ZNF648,
PRL, GAPDHP60, HNRNPA1P45, LAP3P2, MAGEC1, OR9H1, STARD6, VCX3A, FAM230B, MIR4492, SUMO2P8, MIR5091, POU4F2, CTAGE11P, RNA5SP301, OR2D2, IFNA7, MIR1289-1, VN1R12P, LIPK, ITCH-IT1, GPC6-AS1, KRTAP10-11, FAM204CP, HNRNPA1P44,
RNA5SP493, KRTAP4-7, HSPD1P5, RNY5P8, OR52K1, CSH2, RPS10P2, HMGN2P21, OR51Q1, PSKH2, KRT8P20, RPL5P9, RNA5SP425, ST13P12, DPPA2P3, OTUD6A, SPRR2C, LINC00442, PRB1, ZNF385D-AS1, LBX1, OR51B6, OR1D3P, IGHV1OR21-1, PTP4A1P2,
PEBP1P1, AIPL1, ASZ1, LINC00676, OR6Q1, CNBD1, CST4, PAQR9, RHCE, RPL5P3, OR4A15, MYMK, RBMX2P2, RTL4, ADAM3A, NPSR1-AS1, CLEC5A, RPS26P55, AGBL1-AS1, SNX18P7, MAGI2-AS2, WFDC6, RPL5P24, OR2M4, NXF2,
RPS3AP12, HNRNPA1P61, FETUB, FRG2, GH1, ZP3RP, SNORA31, TEX13A, GS1-279B7.1, ITGB5-AS1, FCF1P8, EEF1A1P31, RNA5SP382, SCP2D1, IFNA14, HMGB1P4, FDPSP5, TPST2P1, KRTAP26-1, SNORA80A, UMODL1-AS1, SDAD1P2, KRTAP4-2, OR2J2, DSCR8,
RNY1P6, HMGB3P1, SNORA71D, KRTAP8-1, RPS26P4, ASNSP5, RPL36AP48, OR52B4, H2AP, MAGI2-IT1, LINC02877, CNOT7P1, KRTAP24-1, MIR579, ADAM5, IQCF2, MIR34A, USP26, MRPS17P9, KRTAP2-1, LINC00320, TAS1R2, ADIPOR1P2, MIR4644, OR51K1P,
WASF3-AS1, MYF5, KCND3-IT1, TAS2R7, OR6X1, KRTAP21-1, USP12PY, C4BPAP2, MS4A5, BCRP2, CFAP95-DT, FAM138C, OTOL1, OR7E161P, PSMC1P7, OR51B3P, OTX2-AS1, LUZP4, PPP1R2P2, OR10W1, SHC1P1, TP53TG3C, OR2V1, CAPNS1P1, LINC00927,
CHEK2P2, NPVF, ZNF969P, ELOA3P, TEX46, OR10A3, RBM43P1, NACA3P, IPO7P1, DCAF4L2, FAM230C, RAX, GRXCR1, OR2W5, ENO1P3, BSX, LDHAP3, OR52E4, VENTXP6, PSPHP1, KCND3-AS1, CTD-2118P12.1, FGF21, OR2AG1, SERPINA13P,
CPLX4, ZNF652P1, FAM47B, SCARNA21, ZNF716, IL9, TPD52L3, OR2AK2, CAGE1, AQP2, SDHCP2, BASP1P1, IQCF3, CYP2F1, LINC00901, OR5T3, EIF4BP2, LINC00293, NKX6-2, ZNF479, ZNF280A, SLC25A6P3, DEFB134, GP9, BTF3L4P2,
TEKT4, DYDC1, MYL10, SNORA23, RPL12P11, KRT18P20, FAM8A6P, MTND4P16, FAM90A24, LYPD4, BPIFB3, CBX1P2, HRG, OR4F2P, OR7E55P, HMGN2P38, SNORA49, OR5H6, ATG10-AS1, RPS6P20, TVP23CP1, RNY4P6, HIGD1AP8, LINC00345, OR51B8P,
GAPDHP45, RNA5SP320, TRAF6P1, SNORD116-26, GRPEL2P2, GJA6P, KRTAP9-2, RNY4, EIF3KP2, OSTCP1, RPL7P44, NPM1P21, C1DP2, SNORD116-8, PRAMEF1, ATP5PBP7, RPL17P40, ZNF317P1, RPS17P5, FSHB, ATP5PBP3, NANOS2, RPL5P14, OR6J1, OR8D4,
GRM7-AS1, OR4D1, C10orf120, SNORD116-12, SNORA11B, RPL29P2, IGHVII-44-2, RPL23AP77, GSC2, KRT8P24, OR2M2, OR10G7, UCHL1-DT, HMGB3P3, OR4A47, HELT, SNORD3C, RNA5SP247, OR1S1, PDCL3P7, TRBV20OR9-2, MTND2P2, NEU2, GNAI2P2, CLRN2,
LINC00681, CLCP1, OR2G3, OR4C6, MIR519A2, LINC00454, TFAP2D, SLC9B1P3, CTBP2P5, RPL30P11, POM121L12, OR2T1, SRGAP3-AS1, SORCS3-AS1, S100A7A, PHB1P11, OR4D5, CGB5, RSU1P2, OR4K5, CCDC172, OR52R1, BMP15, OR5M1, ASS1P7,
PGAM1P12, OR10J1, MAGEA1, MIR1255B1, SRMP1, OR52E8, ANP32BP3, OR2G6, OR4F15, TGIF2LX, EPGN, ZNF723, PRAMEF2, H2BW1, ZNF402P, PRDX6, GTF2F2P1, SSX3, OR7E37P, SLC25A15P5, OR10H5, GPX5, GK2, LMCD1-AS1, HNRNPA1P20,
OR4N5, SLC22A6, LINC00536, OR4C46, OR8U1, ASNSP1, APOA2, CETN1, MINDY4B, SNX18P14, CARM1LP, GNGT1, KNOP1P4, OR14J1, OR10G8, OR5H8, C7orf33, ECHDC3, CRNDE, SCP2D1-AS1, UBE2E2-DT, SNORD8, MTHFD1P1, SPATA3, VLDLR,
DBIL5P2, CTSL3P, AMTN, DEFA3, PCNPP5, OR2W2P, ITGBL1, TRIML2, SOST, GAPDHP44, GAPDHP39, BNIP3P1, NRG1-IT1, CCDC140, RSF1-IT1, HBE1, CLRN1-AS1, SNORA22, LINC00326, CEACAMP10, CTD-2337A12.1, EPS15P1, GAMT, MT1XP1, KLHL2P1,
OR4D8P, EIF4A1P8, PNPLA5, EEF1A1P39, RNA5SP52, RPL3P10, ZKSCAN8P2, EEF1DP5, MIR130B, MIR4677, GYG1P1, SNORD116-17, HIGD1AP9, SNORD11B, LY6G6F, RAC1P3, USP12PX, NPM1P31, TRBV8-2, CHCHD4P4, RPL31P7, LTV1P1, OR4K1, MIR580, MIR3657,
DPPA5P1, SLC25A5P3, DDX10P2, NFE2L3P1, PRG3, SLC25A51P3, CDRT8, FXYD6P1, IGHV3-75, HNRNPA1P31, USP17L14P, HNRNPA3P13, TERF1P3, OR10G9, TMA16P2, LINC00113, SDHCP1, PYDC2, OR13H1, KRT18P1, OR5H2, OR11M1P, OR10P1, PATE1, IL31,
SAR1AP1, DEFB116, MIR149, TAS2R16, FOXL2, LZTS1-AS1, C15orf32, MAGEB16, RPS4XP9, MIR140, POTEA, CXXC1P1, GAPDHP69, OR7E96P, IFITM9P, OR7D4, CLDN25, RPS7P2, STATH, OR7E155P, OR1M1, CSH1, NOL3, TRIM48, NKX2-4,
DNM1P32, PCNAP1, MIMT1, OR5M10, SOX5P1, TRIM49D1, FGF14-AS1, PGGT1BP2, OR1A1, H2AC1, OR2U1P, TPTE, OR52L1, OSTM1-AS1, TEX2, MAPRE3, CFAP263, MIR1285-1, EI24P4, UGT1A11P, RPL12P41, RDX, MORF4L1P4, OR8H1, HMGB3P31,
SPATA31D3, TAAR5, KRT18P8, PRAMEF10, NHP2P1, DNAJC19P9, OLA1P1, ATP6V0E1P1, UBTD1, FOXR2, AADACL3, OR5K4, MTUS2-AS2, OR14C36, FKBP4, LINC00160, OR2T11, RPL5P32, CLTCL1, SLC25A51P1, PROSER2-AS1, RAB11FIP5, ZBTB10, NUP210P1, TERF1P1,
RBMX2P3, CCT6P2, FOXB2, MTND2P5, OR4D10, BRD7P3, VCX, OR4K13, BMPR1B, KCNE2, ANP32AP1, S100A7, ERICH2, UBE2H, RXFP2, RTN4RL1, HBA2, OR8B2, LINC00452
